# TMEM196

Organism: Homo sapiens
Source: miEAA, NPInter mature

microRNAs (55):
- hsa-miR-181d-5p
- hsa-miR-181c-3p
- hsa-miR-656-3p
- hsa-miR-32-3p
- hsa-miR-1298-5p
- hsa-miR-409-3p
- hsa-miR-1269a
- hsa-miR-379-3p
- hsa-miR-205-3p
- hsa-miR-199b-3p
- hsa-miR-382-3p
- hsa-miR-520d-3p
- hsa-miR-500b-5p
- hsa-miR-219a-2-3p
- hsa-miR-2052
- hsa-miR-675-3p
- hsa-miR-181a-3p
- hsa-miR-335-3p
- hsa-miR-513b-5p
- hsa-miR-106a-3p
- hsa-miR-584-5p
- hsa-miR-576-3p
- hsa-miR-125b-2-3p
- hsa-miR-181b-5p
- hsa-miR-545-3p
- hsa-miR-582-3p
- hsa-miR-892a
- hsa-miR-374a-3p
- hsa-miR-203a-3p
- hsa-miR-452-3p
- hsa-miR-33a-3p
- hsa-miR-616-3p
- hsa-miR-362-3p
- hsa-miR-580-3p
- hsa-miR-4262
- hsa-miR-3117-3p
- hsa-miR-944
- hsa-miR-219a-1-3p
- hsa-miR-135a-5p
- hsa-miR-374b-3p
- hsa-miR-1288-3p
- hsa-miR-218-2-3p
- hsa-miR-3129-5p
- hsa-miR-3152-3p
- hsa-miR-410-3p
- hsa-miR-1261
- hsa-miR-4307
- hsa-miR-411-3p
- hsa-miR-524-3p
- hsa-miR-624-3p
- hsa-miR-144-3p
- hsa-miR-200b-3p
- hsa-miR-138-2-3p
- hsa-miR-103a-2-5p
- hsa-miR-199a-3p
